Organism: Homo sapiens
Source: miEAA, miRWalk GO mature

microRNAs (32):
hsa-let-7a-3p, hsa-let-7a-5p, hsa-let-7b-5p, hsa-miR-122-5p, hsa-miR-1229-3p, hsa-miR-124-3p, hsa-miR-125a-5p, hsa-miR-1301-3p, hsa-miR-15b-5p, hsa-miR-16-5p, hsa-miR-17-3p, hsa-miR-183-5p, hsa-miR-186-5p, hsa-miR-193b-3p, hsa-miR-196a-5p, hsa-miR-222-3p, hsa-miR-23b-3p, hsa-miR-24-3p, hsa-miR-26b-5p, hsa-miR-27b-3p, hsa-miR-28-5p, hsa-miR-320a-3p, hsa-miR-324-3p, hsa-miR-324-5p, hsa-miR-335-5p,
hsa-miR-342-3p, hsa-miR-425-3p, hsa-miR-484, hsa-miR-615-3p, hsa-miR-769-5p, hsa-miR-92a-3p, hsa-miR-93-3p

microRNA set: GO0006107 oxaloacetate metabolic process
